Organism: Homo sapiens
Source: Harmonizome dataset HMDB Metabolites of Enzymes
Set type: metabolite
Association: protein-metabolite associations by manual literature curation
Measurement: association by literature curation

Genes (34):
MOGAT2, LPL, PNPLA4, CEL, LIPC, MGLL, CPT2, MTTP, MOGAT1, PNLIPRP2, CPT1A, SLC27A1, CD36, LIPG, APOA5, DGAT2, PLB1, APOA4, APOC3, APOE, PNPLA3, APOA1, LIPE, CETP, MOGAT3,
LIPF, CPT1B, DGAT1, P4HB, CES1, APOB, PNLIP, PNLIPRP1, LIPA

Gene list: TG(22:4(7Z,10Z,13Z,16Z)/20:5(5Z,8Z,11Z,14Z,17Z)/20:4(8Z,11Z,14Z,17Z))
Link: http://www.hmdb.ca/metabolites/HMDB54878
